# lymphoma

Organism: Homo sapiens
Source: Alliance of Genome Resources disease annotations
Evidence codes: IAGP association of genotype and phenotype; IDA direct assay; IEA electronic annotation

A hematologic cancer that affects lymphocytes that reside in the lymphatic system and in blood-forming organs.

Associated genes (11):
- CHD4 (chromodomain helicase DNA binding protein 4): implicated, IAGP PMID:25407497
- MIR155 (microRNA 155): implicated via orthology, IEA based on Mir155 (Mmu)
- MALT1 (MALT1 paracaspase): implicated, IAGP PMID:10523859
- PAFAH1B2 (platelet activating factor acetylhydrolase 1b catalytic subunit 2): implicated, IAGP PMID:11983068
- HMGA1 (high mobility group AT-hook 1): implicated via orthology, IEA based on Hmga1 (Mmu)
- ATM (ATM serine/threonine kinase): implicated via orthology, IEA based on Atm (Rno)
- UBIAD1 (UbiA prenyltransferase domain containing 1): implicated via orthology, IEA based on heix (Dme)
- RELA (RELA proto-oncogene, NF-kB subunit): implicated, IAGP PMID:9047386
- MAD1L1 (mitotic arrest deficient 1 like 1): implicated, IAGP PMID:11423979
- HSPA1A (heat shock protein family A (Hsp70) member 1A): implicated via orthology, IEA based on Hspa1b (Rno)
- PSMB9 (proteasome 20S subunit beta 9): implicated, IDA PMID:17609424

Further genes annotated to more specific terms (265):
ABCB1 ABCC2 ABCG2 ABL1 ABO ACE AICDA AK3 AKR1C3 ALB ANXA7 APOE ATP6V1B1 ATP6V1B2 ATR B2M BAX BCL10 BCL11A BCL2 BCL2L1 BCL2L10 BCL2L2 BCL6 BCR
BIRC3 BRD2 BTK CALR CARD11 CASP10 CAST CBL CBX7 CCDC50 CCL20 CCL26 CCN1 CCND1 CCND2 CCND3 CCR6 CD163 CD22 CD274 CD40 CD40LG CD46 CD68 CD79B
CD80 CD86 CDKN1A CDKN2A CDKN2B CFB CFHR1 CHI3L1 CLU CNTN2 CREBBP CSF3 CSPG4 CTCF CTLA4 CXCR4 CYBA CYP1A1 CYP2B6 CYP2C19 CYP2D6 CYP3A5 DBP DHFR DICER1
DIS3 DKC1 DNMT3A DNMT3B DNTT DOT1L DPYD DSG2 ENG EPHX1 ERCC1 ERCC2 ETV6 EXOSC2 EZH2 F13A1 F3 FAS FASLG FCGR2A FCGR2B FCGR3A FGA FGFR1 FGG
FLT3 FLT3LG FOXP3 FTO GFI1B GH1 GNAS GNB1 GPI GPX1 GPX3 GSR GSTM1 GSTP1 GSTT1 H1-2 H19 HAVCR2 HDAC1 HDAC2 HDAC4 HFE HIF1A HK1 HLA-DQA1
HLA-DQB1 HLF ICAM1 IER3 IFNG IGF2R IKZF1 IL10 IL18 IL1A IL1B IL1RN IL21R IL4 IL4R IL5 IL6 IRF4 IRF8 ITPA JAK1 JAK3 JUN JUNB KDM2B
KDM3B KDM6A KDSR KLHDC8B KMT2A KMT2D KRAS LGALS1 LIG4 LMO2 LYL1 MAF MEFV MEIS3P2 MET MIR17 MIR21 MIR23B MIR320A MKI67 MS4A1 MTHFR MTR MTRR MTSS1
MYB MYC MYD88 NAT2 NBN NEFH NFATC2 NFKBIA NONO NOS3 NOTCH1 NOTCH2 NOTCH3 NOX1 NQO1 NRAS NUP214 NUP98 PAX5 PDGFRA PECAM1 PF4 PHF6 PML POLR1G
PON1 PRAME PRDM1 PRF1 PTEN PTPN22 RAD54B RAD54L RANBP2 RARRES1 RBP1 RC3H1 ROBO1 RPL10 RPL10L RPL11 RPL5 RPS15 RRAGC RRAGD S1PR2 SDC1 SETD2 SMURF2 SNRPE
SOD2 SPARC SPP1 STAT3 STAT4 STAT5A TAL1 TAL2 TCL1A TCN2 TEF TERT TES TFPI TFRC TGFB1 TGIF2 TGIF2LX THBD TLX1 TM9SF2 TMEM260 TNF TNFRSF10A TNFRSF17
TNFSF13 TP53 TPMT TSR1 TTC12 TYMS VEGFA VMA21 XDH XPO5 XRCC1 XRCC3 XRCC4 XRCC5 ZEB2

Identifier: DOID:0060058
Synonyms: germinoblastic sarcoma; germinoblastic sarcomas; germinoblastoma; germinoblastomas; lymphoid cancer; lymphomas
Parent terms: is a lymphatic system cancer; is a lymphoproliferative syndrome; is a hematologic cancer; is a Neoplasms by Histologic Type
Child terms with annotated genes: non-Hodgkin lymphoma (209); B-cell acute lymphoblastic leukemia (48); lymphoid leukemia (164); chronic lymphocytic leukemia (17); testicular lymphoma (1); central nervous system lymphoma (4); Hodgkin's lymphoma (12); gastrointestinal lymphoma (1)
